microRNA set: JAZF1
Species: Homo sapiens
Database: miEAA, NPInter mature

microRNAs (54):
- hsa-miR-29b-2-5p
- hsa-miR-569
- hsa-miR-29c-3p
- hsa-miR-548h-5p
- hsa-miR-19b-1-5p
- hsa-miR-1322
- hsa-miR-19a-3p
- hsa-miR-3115
- hsa-miR-520g-3p
- hsa-miR-4269
- hsa-miR-455-3p
- hsa-miR-29a-3p
- hsa-miR-203a-3p
- hsa-miR-559
- hsa-miR-340-3p
- hsa-miR-548i
- hsa-miR-224-3p
- hsa-miR-26b-3p
- hsa-miR-3065-3p
- hsa-miR-493-3p
- hsa-miR-548b-3p
- hsa-miR-522-3p
- hsa-miR-195-3p
- hsa-miR-548d-3p
- hsa-miR-15a-3p
- hsa-miR-548a-5p
- hsa-miR-548l
- hsa-miR-31-3p
- hsa-miR-1275
- hsa-miR-548k
- hsa-miR-4260
- hsa-miR-628-3p
- hsa-miR-106a-3p
- hsa-miR-3153
- hsa-miR-2052
- hsa-miR-129-2-3p
- hsa-miR-500a-3p
- hsa-miR-520h
- hsa-miR-15b-3p
- hsa-miR-625-3p
- hsa-miR-548w
- hsa-miR-409-3p
- hsa-miR-548n
- hsa-miR-16-1-3p
- hsa-miR-637
- hsa-miR-1225-3p
- hsa-miR-19b-2-5p
- hsa-miR-1272
- hsa-miR-26a-2-3p
- hsa-miR-590-3p
- hsa-miR-129-1-3p
- hsa-miR-548c-3p
- hsa-miR-548j-5p
- hsa-miR-2110
